TSSK6 (Homo sapiens): relations recorded in curated interaction databases

TSSK6 interacts with AARSD1 (IntAct) [PMID 25036637]; AIP (IntAct/BioGRID) [PMID 32707033]; APP (BioGRID) [PMID 21832049]; ARFGAP2 (BioGRID) [PMID 33961781]; BCLAF1 (IntAct/BioGRID) [PMID 32707033]; CAD (IntAct/BioGRID) [PMID 32707033]; CCT2 (IntAct/BioGRID) [PMID 25852190, 32707033]; CCT3 (IntAct/BioGRID) [PMID 25852190, 32707033]; CCT4 (IntAct/BioGRID) [PMID 25852190, 32707033]; CCT5 (IntAct/BioGRID) [PMID 25852190, 32707033]; CCT6A (IntAct/BioGRID) [PMID 25852190, 32707033]; CCT7 (IntAct/BioGRID) [PMID 25852190, 32707033]; CCT8 (IntAct/BioGRID) [PMID 25852190, 32707033]; CDC37 (IntAct/BioGRID) [PMID 25036637, 32707033, 33961781]; CHD4 (IntAct/BioGRID) [PMID 32707033]; CLPB (IntAct/BioGRID) [PMID 32707033]; FKBP5 (IntAct/BioGRID) [PMID 25852190, 32707033, 33961781]; H2AC20 (BioGRID) [PMID 15870294]; H2AX (BioGRID) [PMID 15870294]; H3C1 (BioGRID) [PMID 15870294]; H3C10 (BioGRID) [PMID 15870294]; H3C11 (BioGRID) [PMID 15870294]; H3C12 (BioGRID) [PMID 15870294]; H3C2 (BioGRID) [PMID 15870294]; H3C3 (BioGRID) [PMID 15870294].
TSSK6 interacts with H3C4 (BioGRID) [PMID 15870294]; H3C6 (BioGRID) [PMID 15870294]; H3C7 (BioGRID) [PMID 15870294]; H3C8 (BioGRID) [PMID 15870294]; HAX1 (IntAct/BioGRID) [PMID 32707033]; HLA-C (IntAct/BioGRID) [PMID 32707033]; HNF4A (BIND) [PMID 14988562]; HSD17B12 (IntAct/BioGRID) [PMID 32707033]; HSP90AA1 (IntAct/BioGRID) [PMID 15870294, 22939624, 25036637, 32707033, 33961781]; HSP90AA5P (IntAct/BioGRID) [PMID 32707033, 33961781]; HSP90AB1 (IntAct/BioGRID/HPRD) [PMID 15870294, 22939624, 32707033, 33961781]; HSP90AB3P (BioGRID) [PMID 33961781]; HSP90AB4P (BioGRID) [PMID 33961781]; HSPA1A (IntAct/HPRD) [PMID 15870294]; HSPA1B (IntAct/HPRD) [PMID 15870294]; HSPA4 (BioGRID) [PMID 15870294]; HSPA8 (IntAct/BioGRID/HPRD) [PMID 15870294]; LARP4B (IntAct/BioGRID) [PMID 32707033]; LSM14A (IntAct/BioGRID) [PMID 32707033]; MAPKAP1 (IntAct/BioGRID) [PMID 32707033]; MBP (BioGRID) [PMID 15870294]; MDM2 (BioGRID) [PMID 33961781]; MLF2 (IntAct) [PMID 25036637]; MTR (IntAct/BioGRID) [PMID 32707033]; PHKA1 (BioGRID) [PMID 33961781].
TSSK6 interacts with POLR2B (IntAct/BioGRID) [PMID 32707033]; POLR3A (IntAct/BioGRID) [PMID 32707033]; PSMD2 (IntAct) [PMID 25036637]; PTGES3L-AARSD1 (IntAct) [PMID 25036637]; SPOUT1 (IntAct/BioGRID) [PMID 32707033]; TANGO6 (BioGRID) [PMID 33961781]; TCP1 (IntAct/BioGRID) [PMID 25852190, 32707033]; THRAP3 (IntAct/BioGRID) [PMID 32707033]; TMEM160 (BioGRID) [PMID 33961781]; TRABD (IntAct/BioGRID) [PMID 32707033]; UBR5 (IntAct/BioGRID) [PMID 32707033].